Gene set: Trifunctional Protein Deficiency With Myopathy And Neuropathy
Species: Homo sapiens
Database: Harmonizome dataset DisGeNET Gene-Disease Associations
Link: https://www.disgenet.org/browser/0/1/0/C1969443
Set type: disease
Association: gene-disease associations curated from genetic association studies
Measurement: genetic association by data aggregation from genome-wide association and other genetic association studies

Genes (22):
- ACADVL (acyl-CoA dehydrogenase very long chain)
- CHPT1 (choline phosphotransferase 1)
- COX5A (cytochrome c oxidase subunit 5A)
- COX8A (cytochrome c oxidase subunit 8A)
- CPOX (coproporphyrinogen oxidase)
- CPT1A (carnitine palmitoyltransferase 1A)
- CPT2 (carnitine palmitoyltransferase 2)
- DHDDS (dehydrodolichyl diphosphate synthase subunit)
- EHHADH (enoyl-CoA hydratase and 3-hydroxyacyl CoA dehydrogenase)
- GAA (alpha glucosidase)
- GBE1 (1,4-alpha-glucan branching enzyme 1)
- GFM2 (GTP dependent ribosome recycling factor mitochondrial GFM2)
- HADH (hydroxyacyl-CoA dehydrogenase)
- HADHA (hydroxyacyl-CoA dehydrogenase trifunctional multienzyme complex subunit alpha)
- HADHB (hydroxyacyl-CoA dehydrogenase trifunctional multienzyme complex subunit beta)
- MRRF (mitochondrial ribosome recycling factor)
- MT1B (metallothionein 1B)
- MTTP (microsomal triglyceride transfer protein)
- PTEN (phosphatase and tensin homolog)
- SCO2 (synthesis of cytochrome C oxidase 2)
- SLC25A20 (solute carrier family 25 member 20)
- TRIM39 (tripartite motif containing 39)
